# low-density lipoprotein particle receptor binding

Organism: Homo sapiens
Source: Harmonizome dataset GO Molecular Function Annotations
Set type: molecular function
Association: gene-molecular function associations from curated gene annotations
Measurement: association by literature curation

Interacting selectively and non-covalently with a low-density lipoprotein receptor. (Gene Ontology, GO_0050750)

Genes (15):
- AP2M1 (adaptor related protein complex 2 subunit mu 1)
- APOA5 (apolipoprotein A5)
- APOB (apolipoprotein B)
- APOE (apolipoprotein E)
- CRP (C-reactive protein)
- DKK1 (dickkopf Wnt signaling pathway inhibitor 1)
- DNAJA1 (DnaJ heat shock protein family (Hsp40) member A1)
- HSP90B1 (heat shock protein 90 beta family member 1)
- LANCL1 (LanC like glutathione S-transferase 1)
- LDLRAP1 (low density lipoprotein receptor adaptor protein 1)
- LRPAP1 (LDL receptor related protein associated protein 1)
- MESD (mesoderm development LRP chaperone)
- PCSK9 (proprotein convertase subtilisin/kexin type 9)
- SNX17 (sorting nexin 17)
- SYT1 (synaptotagmin 1)

Link: http://amigo.geneontology.org/amigo/term/GO:0050750
